Gene list: Prostate_gland (part 2 of 6)
Species: Homo sapiens
Database: Enrichr library Jensen TISSUES
Set type: genes or proteins expressed in a tissue or cell type
Resource: http://tissues.jensenlab.org/

Genes, continued:
DARS1, MKNK2, CC2D2A, BAG5, PAIP1, DDB1, MYEF2, PKD2, CAPN13, CLSTN1, HSPA8, BEND3, AP2M1, PAX4, LPAR2, C17orf107, TAS1R1, MARK1, QRSL1, CEP128, CCDC88B, SIRPB2, CROCC, SLC39A1, EFCAB3,
REEP6, CLDN1, TANGO2, ZBTB25, CCDC106, NIPSNAP1, GNMT, JPH4, DNAJC11, ZNF469, AGK, ECE2, SLC35F2, SMTN, TANC2, RSKR, MARCHF6, TCEANC, C6orf163, DPM2, ZFP37, USF2, ARHGAP44, IMPDH1, EIF3H,
ZDHHC9, MRPS22, H2BC7, SLX1B, TTLL7, ZNF514, TANC1, PBLD, ADGRG3, NOM1, OSBPL10, MSI2, KLF6, CRELD1, ENO3, FAM3B, MORC4, NECAB2, PSMB4, BTBD1, ZNF551, SAT1, IRAG1, ALDOC, INTS3,
ZNF207, INKA2, ABTB2, TMEM151A, DDAH2, MTX2, TYSND1, PGBD1, ALOX12B, PHYHIP, PDCD2, FAM53B, LONP1, ABI3, ST7-OT4, PLAGL1, NBL1, POLD1, PROKR1, NHLRC2, FKBP6, SOD2, NFATC2IP, ART1, PIK3R4,
NAPRT, TCEA2, FIS1, TPPP, C5orf24, LRRC28, MKNK1, SPAG5, B3GALT5, CPT1A, SMARCC1, RPL6, MSH3, ECI2, STARD7, GJA10, TPR, SHC3, HCK, ARHGAP19, TCFL5, NPL, E2F5, SSB, SPEF2,
CST2, FBXO4, CERS5, DYNC1LI1, GLYATL1, H2AC21, PSMA8, ILDR1, MED12, TSC22D4, BUD31, LILRA4, APOL4, PGGHG, COQ8A, ZNF135, CFAP157, DOCK5, CHIC1, ANKRD50, HIRIP3, ZFAT, RPS6, VTI1B, RRH,
CHCHD5, ZCRB1, CRIPT, ERAP2, SCNM1, SERPINA10, EIF6, ATP23, FYTTD1, BIN1, AGPAT5, VPS45, TTC9, SUPT20H, ADD3, RPL35, OTUB2, LINC01600, RGS3, CCDC125, LRP1, OPA3, RASGEF1B, SVEP1, ADGRF4,
CAPZA2, RAB5IF, SLC35B2, DEK, PAK1IP1, CCK, POLG, PRRC2A, GABARAP, E7ENT1, DHX16, EIF4G3, CIITA, SYT8, SCRIB, LRFN4, PRAMEF12, DNAJB5, MAP3K9, UVSSA, MAFK, CENPW, ETFB, SGSM2, BARHL1,
MAP9, TRAPPC2, MED6, PURA, KANK2, TARDBP, PF4V1, CYP26B1, MED21, MYOT, TAX1BP1, DNAJC25-GNG10, PROM1, MTFR1L, GSTCD, PPIE, LIMK2, LMBRD1, ZNF717, ACAD10, OR10S1, SRP14, SHANK3, SAMD9, GNL3,
NECTIN3, EIF1AY, PIKFYVE, IMPA1, CLEC3B, SGCA, ANKRD13A, CD46, PPIL3, BROX, TEKT1, UGGT1, TMEM106B, TBC1D2, R3HDM1, NARF, TAB3, HTT, VEGFC, ZNF211, KRT3, FADS3, ZUP1, TTLL13, EN1,
PGLYRP1, ZNF721, CTXN2, BTBD7, ATP5PF, ZCCHC4, ETV5, ESM1, PEX11G, ARHGAP31, MPHOSPH8, ARHGAP25, KCTD20, DUT, OGFOD1, G6PD, MBP, ZNF410, HLCS, RPL30, RHPN2, RNF222, FAM24A, RTF2, WDR89,
WDR18, ADGRB3, SF3B5, PDE9A, HMGN1, RCHY1, IGHMBP2, FAM163A, DUSP23, KCTD16, KPNA6, CD302, PCK1, EEF2KMT, CASQ1, SEMA3C, GAS6, UBP1, MPPED2, ROBO4, PRPF40A, SLC25A42, FTH1, NTMT1, PCTP,
H4C3, NKAIN1, CLIP4, ZNF165, MTCL3, NENF, RFK, TSNARE1, DNAJB14, NFIC, SGTA, USB1, CD300A, HOXD9, ATF3, KCNJ6, CDKN2AIP, MRFAP1L1, PACC1, WDFY4, PDE2A, CATSPERZ, ADGRL1, HES4, ACP1,
KIFC1, AMMECR1L, ISX, GAS2L2, DYNLRB2, PTPRM, VCPIP1, C12orf76, BNIP1, LAMB2, CAND2, LAMB3, ZNF257, PHF14, GABRD, NIPBL, CDH26, ASXL1, LDB2, RGMA, FAM53A, GCNT2, PCDHB2, OTULINL, CSF2RA,
DNMT3B, PCMT1, EFCAB14, SPINK2, KGD4, C1orf216, PGM1, SOX15, RRP36, SCN1A, PTBP2, CCDC110, GPAT3, RDH5, IMP4, EFNA4, RUSF1, RBM17, TRIM73, MEIS2, B4GALNT3, USP40, LINGO4, ZNF845, ARL1,
FKBP4, RCAN3, ADGRG7, SDCBP, LGALS1, RPL31, TEKT5, RASA4, MYL3, LRIT3, STYK1, KPTN, MTMR2, PTGS2, PZP, YIPF1, TRPC7, CDH12, EIF4E3, DAB2, FUBP3, GLIPR1L2, GXYLT1, REPS2, GABRA1,
BNC2, HS3ST1, LMO2, CDK5RAP1, GOLGA1, TMEM256, DNAJC9, CHAF1A, GGA1, ZC3H7A, NAA50, DNASE1, E2F1, CLDN7, CPSF2, NLRP2, TMEM238, MAP4K5, OSBPL7, VKORC1, FAM170B, SQLE, MOCS3, PRSS27, SRPX,
SSTR2, UBE4B, USP10, TMEM71, ATP13A3, PTGES3L-AARSD1, C5orf63, HID1, CRACDL, BCHE, CHST14, UQCC1, HS6ST2, MRPL15, MYCL, RTN1, ZNF174, ACSL4, FAXDC2, CYP2E1, TBC1D24, LOC100506302, ZNF8, DDX17, ZNF580,
ENTPD6, NT5DC2, SPNS3, C1orf174, CASZ1, TRIM68, ERCC6L, ZNF681, VASP, MAP3K3, NR2F2, WLS, TRMT9B, XPO5, EMSY, ZNF780B, TTC3, MICU2, CACFD1, C2orf42, B3GAT3, NDUFS8, TREX1, SUDS3, ETS2,
DDX18, PARVA, NDST2, SLC38A1, KCNJ3, ZNF30, LRRC8A, DCTN2, CD7, APTX, LIX1L, ZNF684, ADGRG6, NICN1, SLC30A7, OTUD6A, LTBP4, ACOX1, FIRRM, DGKH, TRPV4, PDK3, GAMT, MIB1, DPYS,
HSD17B8, FCER1G, BTN1A1, ZNF687, ACTBL2, ISLR, MGAT5B, KARS1, SLC17A7, PDE3B, MRAP, PHF5A, MTURN, ASPN, N4BP2, FTCD, ADAMTS4, TUT4, CTSZ, CRYAB, YWHAQ, TFF3, AP5S1, RBM19, RIBC2,
PRR15L, STING1, ZBTB10, NDRG1, PSMA5, MMP7, KCNK15, XPR1, PHYKPL, CYP20A1, DAB1, DLL3, ATG3, FKBP8, TOMM40, GSX1, FOLR2, TM4SF5, RHOA, TEDC2, CD34, KIF4A, CREBBP, ZDHHC13, CDC42BPG,
ZMAT1, THRSP, NONO, ZNF76, TOR1AIP1, SLC41A2, RBM14, ADAMTS17, SDR42E1, EP400P1, TMEM203, MCCC1, UBE2D1, MID1, ARHGEF28, KRT37, PLXDC1, SPATA13, ZC2HC1A, JCAD, RPL10L, PLIN3, MIEN1, TSPYL1, NKX3-2,
HYI, SLCO3A1, KIF21A, C1QTNF9B, PSMD11, ELP6, DNMBP, STOM, FCGR2A, SEMA3D, TARS3, TP53I11, GRAMD1A, SNX3, HMMR, PLAGL2, CRADD, LSM4, ZNF628, QRFPR, ZNF674, FGFR1, ICA1L, MYOCD, COL4A3,
BMPER, ALDH5A1, OXLD1, EEF1A1, GIMAP5, MED4, SLC6A2, LOC100132731, CD1E, TMEM40, TTC9C, TSACC, PXDC1, CGB5, ZNF212, TUBB8, LPCAT3, PNMA8A, ANKRD52, CLK4, MIPEP, ALDOB, TMEM18, DCN, WNT7B,
GPR82, CTBS, USP17L15, TNS4, CDIN1, SPDYE4, NPVF, NQO2, STARD4, WDR72, NKD2, FRRS1L, YTHDC1, IFT70A, ZNF701, RAVER1, HYLS1, KLF15, PAM16, ZDHHC17, TNFRSF1A, ANKRD34A, RABEP1, STIMATE-MUSTN1, SEL1L3,
PRKACA, BACE1, ZNF506, NIPA1, CCDC61, PDZD9, EGFL7, FBXO44, ZFP30, GNB5, ZBED5, SLC4A7, ZNF302, DLL1, CD177, DRC10, CDK16, DHRS13, ABLIM3, ACAT1, TMBIM4, ENTHD1, NOL4, LOC81691, TXNDC12,
SNX8, TOPBP1, ZDHHC20, KDELR3, ANK3, CDKAL1, SOCS6, JAG1, ALDH3B2, AFAP1L1, EGF, GOSR2, BCL6B, NADSYN1, EHMT1, MEOX1, TSLIG3A, NFATC1, UTP23, AAMDC, DENND2B, ULBP3, TRAF2, LRPAP1, CCDC159,
DPH3, PCNT, SH3GL3, TNNC2, ABCA8, CAPN12, EEF1E1, RAB2B, HMBOX1, TET3, CAMK2N2, SPEN, PSMA6, ZFAND1, DKFZP666M039, LAMP2, KLHL14, G5E9X9, DNAAF9, C6orf58, IARS2, C17orf78, EML1, ZNF582, PTGFR,
CMSS1, MRPL50, PPP1R15A, ZNF541, NDUFA11, UBAC2, PLCL1, ATMIN, SPATA24, WDR87, C20orf96, TRA2B, UBXN1, MORN5, SLC25A40, TMEM126B, MAP2K7, NOTCH1, KLHDC10, TMEM230, FBXO32, SLC4A3, CATSPERG, S1PR1, CR1,
PDX1, ABCB10, FAM174C, APIP, ZDHHC23, CYP7B1, CPEB4, SYNJ2BP, ATP13A2, ZNF117, NUDC, BPNT1, EID2, ZNF106, POLR1C, ANKRD36C, CNTF, ENTPD1, ATM, GIPC3, CD5L, WWC3, TICAM2, GRK6, DBF4,
PBX1, VRK1, DNAJC30, ASXL3, NBPF4, OTOP2, SYNE2, TMEM135, CIDEC, ERLIN2, GMCL1, SIM2, FHOD1, MPZL3, FHIT, C19orf18, EOGT, SMIM19, IARS1, SPEG, CENPT, FAM194C, WWC2, GNS, TNFSF13,
UPF1, NOL8, PTBP3, YPEL2, CGNL1, CCDC88A, THAP2, ALKBH6, PPP1R26, OR2AK2, RESP18, TPCN1, INO80, TIGAR, SLC15A3, ESPN, H2BC15, TENM3, LGALS9C, MFAP3L, PADI3, DUSP5, PID1, PREX1, ARRDC2,
GMNN, BTBD3, FBXO36, OR2D3, AXDND1, PSAP, LENG9, PSMD3, PERM1, GGT2P, CCIN, PODNL1, CFAP107, MTMR1, GHDC, CA7, KHSRP, ERV3-1, TCAF2, MAP7D1, ATXN10, TBPL1, SPTLC3, CCDC148, MOCOS,
FEZ1, SKIC8, SFI1, DBR1, GRIK1, COG1, TRIR, MS4A7, LARS2, PDRG1, ANKRD33, CDK2, QRICH1, HDIP1, PHKA1, ZNF793, ABCC5, CTSF, TUBGCP2, HAX1, UCHL1, DTHD1, ZNF343, EREG, PRR16,
C6orf136, PITX2, WASHC2A, ARFGEF2, MRFAP1, WEE2, SCN7A, TBC1D3, FCGRT, EPM2A, ADPGK, PANK3, TMEM175, RNF32, PROB1, HECW2, TLR1, PA2G4, SLC31A1, GK5, ACTR6, ATF6, FOXD3, KNG1, TXNDC5,
PPIH, MRPS15, MOB1A, GAB1, FPR3, COPS5, ALG10, HELZ, VHL, WDR64, ITGA4, B4GALT2, LMNTD2, HLTF, NDUFA1, PSME1, TTLL11, SYAP1, ZDHHC24, NLRP7, ACVR2A, PIGV, GBE1, KLF17, DNAJC21,
NDUFA7, NACC2, CLN6, SCP2, RBM24, AKR1B10, SLC7A3, LEPR, VSIG10L, GTF2H3, SHISAL1, MIR29B2CHG, TBC1D3H, LRATD1, VWA2, LURAP1L, RAD51D, MAGEC2, ABTB1, PCNA, DCPS, RPUSD3, CCNB1IP1, ALB, NAPA,
PHAF1, TMC1, MGST2, MYOG, GYS1, SCAF1, RAPGEF5, AGPAT3, CLMP, TENT4B, H2AC13, GPR45, SNRK, CLOCK, ADGRA2, ORC5, POLR1F, MYO5B, NPR3, TNN, KRT8, AAGAB, PRKCB, UTP15, SQSTM1,
STARD10, SFRP5, POLR2L, ACBD6, ZNF692, EFHC2, SDHAF2, CCSER1, DGKD, TRAPPC6B, WFDC1, SULT1C4, ACTC1, FMO2, CBLL1, TBC1D30, C21orf91, CCNE1, PRMT9, PNRC2, PDCL2, ZNF284, TAF1L, AMOTL1, CWC25,
SCUBE1, ZNF79, SDCCAG8, TMEM267, DSCR8, MX1, LGALS9B, PCLO, GMFB, COLQ, TMEM184A, MOV10, TEX47, ZMYM3, CRTC2, ZDHHC5, GSTK1, G3BP1, UBASH3B, FBXO38, STX5, PLK4, RND1, RABEP2, S100A2,
TENT2, TMEM229B, CBFA2T2, DGCR8, ANO9, ETF1, GLTP, GLA, COQ9, CAP2, L3HYPDH, PPP1R12C, TSSK3, KLHL36, ZNF780A, MAP7D2, GOT2, FAM174B, STYXL1, DNAJB4, ST13, RAB40B, IL1R2, REV1, SLC35E3,
WNT9A, CNOT7, KRR1, XPO4, JTB, VAPA, ITGAX, GPR68, CTDSP2, CASTOR1, TNRC18, MECR, RESF1, PSMD9, ZNF177, GPR157, KIF11, SNHG32, RCN1, ACSM6, RNF207, PLEKHA2, ATAD5, IFNAR1, MSLN,
DMAC2L, LOC101059935, ZNF346, ATP5F1EP2, GLO1, L3MBTL2, PLTP, TRIM13, POLRMT, CRIPAK, NDEL1, GLI3, ZRANB1, METTL4, P2RX5, TTC27, H3C1, KLF11, ITGA2B, HERC4, GRAP2, CABP1, TRAM1, CFHR2, RPS2,
LMBR1, H2BC1, TUBGCP6, RAP1GAP2, BAG6, DAPP1, JUN, SLCO4C1, GYG2, LMAN2, CLXN, DPAGT1, PTPRB, TNFRSF25, PPHLN1, MYO3B, RNF43, CHST2, TPCN2, FAM47E, ERG, HOXA6, HECTD2, CLPB, FAM81A,
MAB21L1, TRIP11, CHST7, CD40, CWC27, HIBCH, SLC25A45, STS, GNAI1, CLIP2, EIF3C, MCOLN1, MAEA, APLNR, ACVR1C, RNF25, CUL7, OPTC, SNRPF, MANSC1, SEPTIN1, BCAP29, FAM216B, MRPL10, PDXP,
ERICH6B, GLIPR1, MTMR8, FGB, GAB2, UBLCP1, PPARA, KRIT1, ZNF532, TNKS2, HJURP, COMMD6, ARHGEF39, SIN3B, ARID4A, TSPYL5, TAB1, STT3B, MNAT1, SYT1, PGM2L1, CYP27A1, GUCY1B1, CLINT1, GSTO2,
TUBB4A, SLC22A3, LRRK1, RUSC1, SNURF, B8ZZR3, CADM3, TRMT2A, SMYD4, ACOX3, ATL3, CSNK1G3, VIL1, POLM, ITM2A, TOX3, PYGM, ZNF182, FOXA3, ST7L, OSR2, INTS6L, LDHAL6B, NKAPD1, SHBG,
EME2, COIL, DHX35, RBMS2, LINC02691, TNFRSF8, UBE2N, ODAD1, PLK1, MEP1A, CSNK1E, ZNF292, SNTA1, HINFP, KLF7, LAIR1, CAPZA1, AGRN, RSL24D1, CC2D1B, ARFGAP3, IPO5, PGAP6, NPLOC4, ZNF484,
TPD52, VPS35L, SAMM50, CYLD, ILDR2, APCS, POP7, H4C4, LIN54, CAPN7, PRSS23, AATF, PLA2G4F, PTPRE, TXN2, CLEC11A, DCAF7, ATP12A, PRRC2B, EFCAB11, SRP68, DZIP1L, NTPCR, MTUS2, APOA1,
AKAP19, CTTNBP2, DALRD3, CNTNAP3, SSX5, B9D2, YIPF4, EXOSC4, XIRP1, HUS1, TMEM183A, RDM1, SEMA4F, OMA1, CCDC174, ZNF496, ITGB8, ZSCAN4, IDH3B, ST6GALNAC2, IQCK, RDH11, DEFB131A, KCTD14, MSRB3,
TBCCD1, TIFA, SIRPG, KRT6A, GPAA1, NAT8, TGFB1, FKBP10, SMIM20, AK4, ZNF440, TNNI1, CRP, TTPAL, SEPTIN7, DTX2, HNRNPLL, CAPNS1, SSR4, MLIP, CHL1, B4DH84, FST, BDNF, EEF1AKMT1,
WSB2, IL16, FUNDC2, EIF4A1, DENND1A, TSPAN19, PPP1R13L, ABCB4, GASK1B, HOXA9, ARMCX3, SEPTIN4, ALG12, CXXC1, FN1, ALG5, ELSPBP1, MARF1, MAP2, TFDP1, NF2, ABCF1, IFI6, ABCA3, MATN2,
RPS6KL1, TCEAL3, MBNL1, DNALI1, ARRDC3, ATP5MC3, TCEANC2, SNX2, STAC2, BBS10, POGZ, CDCA3, DNAJC25, ARPC5, PLA2G2D, S100A16, SLITRK3, GOLGA6L6, ADGRF2P, ZNF277, NAALADL2, ZBTB2, NALCN, STXBP4, PKIA,
HS3ST3B1, SLC25A33, SARS1, ZNHIT1, LAMTOR5, ITGB3BP, RABL2B, STK33, PAK2, CFAP210, HCST, STAB1, RAB14, ADIPOR2, OR4C3, LILRA3, GSS, CHRNA5, FRMD3, SLC2A3, DYNAP, FMNL2, TCHHL1, CHML, SIN3A,
PLEKHG2, ZBTB24, COQ4, TUBA3D, C6, PTPRQ, PEX14, PANX1, TUSC1, SPRYD4, SLC16A13, FCRLB, APLP2, PPP2CB, ACTB, NUAK2, TMBIM1, DRICH1, MPZ, LRRIQ3, ECHS1, FMN2, CXCL13, LRRC31, AMBP,
RNF112, ALOXE3, NKX6-1, TXNL4B, CDO1, GIMAP6, H2BC8, PTMA, RAB37, PTPRJ, CHST12, SLC37A2, CYCS, GMPS, RICTOR, FOXN1, PAGE3, ZFYVE27, CD63, LRIG2, C8G, AKTIP, OLFML3, CBLC, MDM2,
KLHL15, SIRT5, AKIRIN2, HAUS1, PYROXD2, HPCAL4, MYF5, MATN3, HPS6, SLC35B3, DEPP1, TMEM94, UXT, ZKSCAN4, OR2B11, E7EN36, DAW1, RCN2, CNEP1R1, PLXDC2, MCRIP1, PRICKLE4, THRAP3, COL6A2, MSMB,
OGDH, USP29, LRRC4, METTL6, ALMS1, SOCS5, TMED2, HMOX1, MRPS30, USHBP1, TEKTIP1, AJM1, VWDE, MGRN1, CSE1L, TMEM268, TPRX1, SH3BP5L, MCM4, ZYG11B, ZNF724, TOMM20L, ZC3H11D, MRPL16, BMP2,
TIMM50, ARHGEF10, IL17RC, ADH5, CDCA8, IFNGR1, FANK1, RMDN1, RXRB, CAVIN1, CFAP20DC, SPMAP1, GCNT3, LRFN3, SEC61G, PTPRA, ASCC2, ANAPC11, IDS, FTMT, PLCL2, DIXDC1, LTN1, DTNB, MOGAT1,
FADS2, SPRY2, TRHDE, ARPC5L, FBLIM1, USP1, CEP135, LEAP2, DIP2C-AS1, AQP4, BOD1, CST3, ISCA1, ABCG8, RADX, PTPN3, ZNF512, AMIGO1, ACADL, OARD1, LIG1, PELI3, ALKBH5, C8orf34, ITGB1,
MDH1, IFI16, DDHD2, H2AC17, FNDC3A, F2RL1, LY86, CSF1R, RNF181, BIRC8, RFTN1, TRIM63, PSME3IP1, AP2A1, SLC35G1, RNF40, HRC, C6orf132, CCNYL1, PSMB8, CPNE7, UBTF, RNF213, ZCCHC10, LGALS4,
RTL10, ITGA7, GRID2, OTOF, COG6, AGTR2, GABPA, MDN1, TMEM35B, DDX25, SRA1, SETBP1, BANF1, OR6N2, DNASE1L1, RLN1, OLR1, SCN2B, OSM, CTPS1, FRMPD4, ZNF594, HIGD2A, CABLES2, GPD2,
ZNF773, LRRC59, TAP1, MAML2, GALP, ARHGAP21, CD99, C19orf33, ZNF784, PHLDB3, RRP1B, TAPBP, XPOT, THOC2, RASGEF1A, TFPI, ZNF521, MIER2, ARVCF, ORM1, APOM, ITGB4, SDC3, TCF25, APOE,
MIS18A, ZNF236, VASH2, MAP1B, M6PR, OR10V1, NAALAD2, KRT75, ANXA3, PLN, DESI2, LRRC7, PEDS1, PRNP, NUP133, PDGFD, SEC24D, AGBL2, SCGB2A1, TREM1, IRX2-DT, MRPL36, ACOT9, TUFT1, TXNDC9,
IFT70B, OTOR, CCR10, SLC9A4, KRTAP2-3, STARD3NL, CCNL2, UBE2Q1, XAGE3, BEND6, MTHFD2, PCDHB16, ABCA10, ITGA1, BOC, MTRF1L, DYNC1I1, DDX10, PITX3, EBPL, C11orf58, SESTD1, GIGYF1, PMP2, ARL5C,
PLSCR5, ARHGAP29, IPCEF1, PDE3A, SCUBE3, WDR27, APOBEC3H, ZNF749, ARHGAP27, ZNHIT3, PIDD1, SLC35F5, SORD, APOL6, EARS2, NMRK1, CACNG6, TMEM185A, NUDT8, GPS1, IRF6, SYT2, YTHDF1, NKD1, PTER,
TRIM54, PRSS54, KLHDC7B, FAM229B, GRIA3, SDE2, ATP6V0D1, DAO, MEGF11, GPATCH11, NUDT11, C5orf52, CALU, SLC66A2, XAF1, UBB, P2RY14, TMPRSS4, DDX51, MXRA5, AFMID, PERP, LAMC1, SCRT1, POMGNT2,
PAIP2, GAL3ST1, CD1A, AGBL1, TAF1C, ABHD17C, PTTG1IP, ATP6V1F, JARID2, TMEM51, RAB43, PPP1R14B, KL, NUDT16L1, SHC1, SH2B3, PIH1D2, MRPL49, SLC24A1, CD53, PEA15, CHCHD2, PNKD, OR5T3, POLR2J3,
CARNS1, GALNS, ENY2, CDC42EP3, FUT8, TNIK, JDP2, SCN10A, C19orf25, EIF5A, PAM, MCAM, PDSS1, PELO, HMG20B, KCNE5, LIMS2, HDAC2, RPS6KA1, SLC41A3, RPL36, WNT6, AMOTL2, GOLGA7B, PMVK,
TANGO6, AADAC, RMND5A, RAC3, ZFP69B, SPG21, DNAJC8, B3GALT2, CTSH, ANK1, EMCN, EPN2, MFF, GPRIN2, H3C3, TRIM24, ANO8, KCNG3, ELOA2, RHOT2, ARMC6, COA5, IKBKE, SLC2A4RG, PRR5L,
FMR1, SPP2, CTC1, BRCA1, THBS2, FOXF2, LRRC8B, ATP2B1, C6orf52, TREM2, SLC9A3, CD37, ADGRG4, CLASP1, SLU7, STRIP2, FSTL3, KRT222, TDRD1, LOC400891, RBM10, YIPF5, DCAF5, ALDH1A2, PPP3R1,
UBE2E3, EDC3, CEP44, ALKBH7, NLGN1, PPP2CA, PBDC1, ZNF654, KPLCE, ZNF493, ANG, TXNL1, TMEM132C, SNX17, EIF3J, H2BC21, SRSF7, C1orf185, NTF3, TSHZ2, PPDPFL, TRIM49, RAPGEF1, COL13A1, HIVEP3,
ACSM4, TIMM23B, PCNX2, TPSAB1, GARIN5B, SYCE1, MARCHF2, ZNF511, EOMES, DCHS1, UBXN2B, MCMBP, PLXNA4, EGR3, TTLL1, TBCK, P4HA2, ZGPAT, MOSPD1, AGA, PLEKHO2, SCYL3, NUP214, NCAPD2, PLEKHA6,
GIPC2, BMERB1, CYRIB, F9, PGAM1, TMEM186, STK36, IL10RB, H3C10, RIPOR3, AGO4, MED27, RNASEK, SELENOW, MROH8, CATSPERQ, UGT1A4, WBP11, H2AC18, ARHGEF10L, AOPEP, AURKAIP1, NRN1L, SLC30A5, CTDSP1,
CKS2, DPP6, RHBG, UQCR10, NFATC3, TSEN2, MAPK12, RHOBTB3, GMPR, SCAND1, EXOSC1, CALML6, EPS15L1, CYP2J2, RAPH1, IRF7, ASMTL, SLC35A4, SOX4, USPL1, GRAMD1C, NBN, PSMD14, ZNF700, CCDC144NL,
SLC30A9, NXPE4, TMEM214, ICE2, POFUT4, SNX13, B4GALT4, TBC1D22A, AMFR, KDM3B, EDN1, MEIS1, IGSF11, BKGD, SF3B6, DECR2, PGM3, ABLIM1, PCDHB11, H1-8, PHF20L1, ZNF286A, MACROH2A1, PLA2G4A, KRT5,
TMEM63A, UBE2D3, HADH, COMP, DCAF12L2, GMPPA, MUC1, PIGK, ZNF22, RAD9B, MB21D2, PDLIM5, INTS15, ZNF639, MDK, TXNDC15, FBXW2, ABCA13, ZNF430, TSFM, BLVRB, TPP2, TCOF1, STK38L, PTPN1,
ABHD1, PRRT1, KLHL41, ZNF576, KRT32, CSNK2A2, ZC3H10, PSMF1, DOLPP1, RAPGEF2, RGN, ZSWIM6, CCNK, BLOC1S3, IRF2BP2, SLC24A2, SEMA3A, LSM6, NOD2, ATG16L1, CNOT2, ARHGAP42, ZNG1E, CST6, BAIAP2,
EIF1AX, TRPM5, POC1B, CEP57L1, TOMM20, FLNA, KCNIP1, KIN, PSEN2, OTUD7B, GTPBP2, ZNF629, SDHB, SYT14, MYLK2, PITPNA, TSPO, LSM12, SLC35F4, DNAJA1, UTP20, QTRT1, CDK18, PRC1, FGFR1OP2,
RABGAP1, NPAT, HRK, RNF169, HNRNPDL, MSH6, CDC50A, DCAF4L2, HERPUD2, UCKL1, TGFBI, FSD1L, MSRB2, CACNA1H, RARG, FAM219B, PEX1, SETD7, DUSP7, TXNIP, ELN, TRIM64C, LOC100130015, CTNNB1, SLC35B4,
KRT34, ANP32B, TADA3, THBS4, EEF1AKMT3, TICRR, MT-ND5, ZNF613, STYX, RNF125, PPP2R3A, NR1H4, NAXD, ARF4, MMAA, PRKD2, RSPO3, TTYH1, NOLC1, NAP1L3, POFUT3, GALNT18, STRIP1, UXS1, COX10,
SGCG, PSAPL1, TNNT1, ZNF264, ZNF471, SLC26A11, PRR4, LIMK1, MIIP, OR13C4, EMILIN3, SZT2, BBS12, FBXO8, AAAS, DHRS4L2, MBLAC2, AKR1B1, ZNF263, DNAJB1, GCNT1, PTGDR, ANKRD40, THAP5, STAB2,
PTPN23, AREG, AIF1, ROBO2, ZNF226, CELF3, IQGAP2, PELI2, HSPA12A, SPARCL1, ACSS3, CCDC146, MICU3, C16orf89, ENAH, EPO, CIPC, CEP63, FBXO42, SCN3A, TGFA, NLRP13, PPP4R4, FZD5, SH3BP2,
MMP26, FBXL19, MUC4, TRPM3, FBXW11, UGP2, GALNT13, CCDC32, HES2, LOXL2, EP400, HOOK1, NSFL1C, MOSPD3, ATF1, CDH19, MSH2, CTPS2, TTC8, GCH1, GTF2B, CCDC39, C11orf68, PPP1R3E, ATP1B2,
DKK1, RPSA2, ZNF680, KCNT2, PSTPIP1, RBMX, ZBED8L, NAV2, JMJD1C, HNRNPUL2, FNBP4, ADGRB2, ATG16L2, FLACC1, PAGR1, ELOVL2, EML2, UBC, SARNP, RNASEH1, CLMN, GNA14, ZFHX4, OVOL1, CCDC120,
CLTCL1, EPB41L4A, NDRG4, FHDC1, ZNF25, ZNF217, UBE2A, PFDN1, GFM1, MMP24, ZNF394, PEF1, RAB29, ARHGEF35, TMEM45B, ALDH4A1, NOC2L, BMF, SORL1, ASCC3, FKBP14, EIF4ENIF1, SELENON, PKIG, RALA,
VDAC1, TNKS, IRAK1, SCGB2B2, CTSK, DES, LOC728763, RMI1, SPAG16, CLPTM1, RORB, FAXC, REXO1, TTC6, NQO1, SLC9D1, DDX41, TRAPPC13, CEACAM6, RFX8, TMEM273, LYPD2, ZNF585B, MASP1, ANK2,
NLRP9, GM2A, CCL19, RNASE10, ITIH2, IL21R, FCHSD1, TUBB2A, KRT9, MGAT2, HES7, ORMDL2, APOO, KRABD2, APOC1, TOGARAM1, CAPN8, OR56B1, IFNLR1, PCYT2, DLEU1, PIK3C2A, CAMK1G, UBE2K, NMNAT1,
ELF3, BORA, TRMT5, OSBPL5, TSEN15, TCIM, NLRP10, UBAP2L, INSIG2, SHOC2, FASTKD4, NOC3L, NUP93, MDFIC, USP17L10, CNNM2, ZNF726, SNX9, MICB, UROD, CCDC160, SMARCE1, VGLL4, MTHFR, LHX1,
MICALL2, RUNX1T1, EPC1, TGM2, ACP3, TET1, ARPC3, FAM3D, RAVER2, MRGPRF, SPHK2, STK38, STK26, PMS2, AXL, EMILIN1, TNRC6A, GPI, PHTF2, CALML4, CLTRN, ZNF354A, ZNF345, CTRC, RERGL,
TSC22D3, IGHV3OR16-10, SEMA4G, KLHL22, FLNB, GAB3, AIP, CCDC175, SPINT1, GPC3, COPS3, LYRM7, CEACAM19, COXFA4, SHMT1, WNT11, H4C16, ANKRA2, PLEKHB1, CCNT2, SASH1, CYB5A, ABHD10, PGRMC2, NUP210,
EMILIN2, FOXH1, TNK2, PDK1, DOK7, RASA4B, KCTD6, DNLZ, GIMAP8, CTR9, SCMH1, LYRM4, DDX50, DGAT1, TSN, XIAP, TMX2, NCALD, ODC1, NRARP, RHOBTB1, SECISBP2L, EIPR1, SMPD4, LILRA6,
PRDM10, GCC1, SDHAF1, TDRD9, KAT2B, PROM2, GFUS, GET3, PI4KA, KIDINS220, MRC2, PTPRD, KCNE4, TOPAZ1, CHAF1B, LCP2, CFI, ZNF16, DMKN, F5H898, IGSF8, F13A1, CAPN5, UMPS, ZNF544,
RFX3, KCNH6, LENEP, SUSD6, CD2BP2, TSPAN1, DNAL1, STKLD1, NUCLEOLIN, MAPK10, MRPL20, HDAC4, NCOA1, ESYT2, COG5, MAPKAP1, CATIP, FECH, MRPS14, LYLDT1, ZNF527, OAZ2, SPATA31D1, HEXD, GAGE2B,
SS18L1, KCNN2, RPP30, TMEM127, VSIR, GMFG, TUBGCP5, MANEAL, BMI1, SSH3, ATP6V1H, CREBZF, SLC39A10, SLIT1, FLNC, DNAJC12, KAT5, RTN4IP1, ALK, TRPC6, ANKRD16, GOLGA3, COL8A1, RNF10, CTAGE9,
EPN1, MALRD1, RREB1, GSTM4, FAM32A, SS18L2, KLHL11, CXCL5, TCF4, KIF3B, SEZ6, ARFGAP2, BAZ1B, SOX17, SAMD4B, KRT16, C8orf76, SPIN2B, CSTPP1, ST3GAL2, XKR8, SOSTDC1, BICDL1, FCHSD2, SPATA19,
HIPK2, HGF, PSIP1, ANXA1, ADA2, ZNF324, CYRIA, ENGASE, RHOV, ABCA2, TTC17, AP1S3, KMT2A, PGRMC1, CENPL, SPIDR, ADRB1, SSH2, EDN3, AFAP1, MCF2L2, CCNC, KCNAB1, CMC2, SLC35F3,
RAB11FIP5, LRRIQ1, SOS1, KRT81, WDR24, FBXO3, UBE4A, CDC42BPB, CCDC122, ZXDC, ARHGAP10, CSMD3, PRCD, CGB7, HOMER3, ZNF90, SESN1, CD109, SAFB2, ATF7IP2, KLB, CD70, PLAC9, PJA1, TMEM101,
IL17RB, ZNF566, KIF2C, PRP4K, MIOX, ZNF512B, CRHBP, LRRC32, FRMD7, LDHAL6A, FBN1, C1orf162, PTCHD4, IL15RA, FAM110D, PPIA, PHACTR1, PCYOX1L, COA1, TMEM14C, ISM1, NR1D2, EPX, RASSF6, MED26,
DENND2D, MRPL12, SNRNP70, CD248, PRMT6, SEMA6C, CCL4, PIP5K1C, POP5, GRAMD4, LURAP1, VCAN, WDCP, ZNF75D, CNGA1, MPI, RGS9, PTPN22, PTGES, WDR3, INPP5J, NCKAP5L, SCRN3, ATP8B2, MFSD12,
ME3, STRADB, CCDC63, ARHGEF1, NUCB2, SEM1, FANCC, INPP5K, TIMP1, TTF1, RBM18, CTSC, EAF2, OR6K3, PPP1R37, IKZF2, PTGDS, MTARC2, PTGIS, PURG, MAGEB4, UROS, ZNF736, PSMD6, PCOTH,
GIMAP2, OPCML, TTC29, SMG5, ZNF846, ZNF397, VEGFB, TMED1, SLAMF7, F5H2M6, EIF2B1, PRPF39, SCLY, DUSP28, TMEM39A, DHH, SGCD, SACK1G, LEF1, TIMM29, ISG20L2, SLC12A9, ZNF91, NDUFAF8, KIF7,
MGST3, DPYSL3, CYP51A1, MYL5, CCDC152, P2RY13, CCDC117, WFDC2, FNBP1, UBE2L3, 61E3, PATJ, I3L0A6, SPATA2L, S100A1, CSDE1, ARHGEF40, DNAJC18, RNF14, TSEN54, HTR3B, P4HTM, SAA1, CELF2, ATOSB,
LOC100128264, NHLRC3, SERF1B, TMEM177, DEDD, AMER3, CLIC3, SPANXC, FBXL14, LSS, POTEI, FAM169A, TEX29, ATP10B, MYO1H, SNRPD1, DZIP1, TXNRD3, RANBP9, TMCO4, UNC45B, DCDC1, SPPL3, CXCL12, NIP7,
ATP5F1A, EXT1, LAPTM4A, MAP3K19, STK11, PROKR2, NXT1, PDZD2, UCN, GALK2, CCDC7, AMY2B, HOGA1, SETDB2, EPCAM, URGCP, PAXX, SLC12A8, IL9R, KANSL3, PRPF38B, PLCH1, UBE2Z, TRAPPC10, ITK
